Organism: Homo sapiens
Source: MSigDB 2026.2.Hs, GO biological process

Members (353):
MAPK8, VPS26A, HAX1, LAMP3, FEZ1, WASHC1, GSK3B, IRGM, FEZ2, ATP5IF1, CSNK2A1, TRIM22, ATP6V1C2, PLK2, HTT, MET, ATP6V0E2, GAPDH, GFAP, CAPN1, CLN3, ABL1, SIRT1, GSK3A, RRAGA,
DCN, ATP6V0A1, MOAP1, TICAM1, PIK3R4, DHRSX, PIP4K2C, OPTN, LEPR, ACER2, LACRT, ATP6V0D1, SNX18, ZC3H12A, EIF4G2, ROCK1, CDK5RAP3, HDAC6, VPS13C, HMGB1, IL10, BECN1, SNX4, ATG16L1, IFNB1,
EIF2AK1, CAMKK2, ATP6V1E1, SREBF1, TPT1, EEF1A2, STING1, RAB3GAP1, EXOC7, SH3GLB1, USP33, RHEB, TSC2, FOXK2, ATP6V0E1, GOLGA2, PIK3C3, RBX1, UCHL1, PRKD1, DEPTOR, MIR199A1, SESN3, ZDHHC19, TPCN2,
RNF152, EPM2A, ATG2A, MUL1, STK38L, ULK2, MAP3K7, PRKAA1, DDRGK1, BAD, ATP6V0C, TPT1P8, EXOC1, GBA1, UFL1, STK11, ATP6V0B, DAPL1, MAPK15, TLR9, SVIP, MAGEA3, TAB2, PARL, FBXL4,
CDK5R1, PPTC7, SQSTM1, ERN1, ABL2, CLEC16A, SNRNP70, LRSAM1, BCL2, PLEKHF1, KAT5, IKBKG, PINK1, HK2, DAP, HGF, SEC22B, DNM1L, FOXO1, TAB3, FBXL2, TRIM27, EXOC4, ATP6V1G2, PIK3CB,
BMF, HPSE, IFNG, UBQLN2, EIF4G1, ULK3, ZKSCAN3, CCNY, CISD2, RAB8A, SETD2, PIM2, ITPR1, HTRA2, USP10, NEDD4, TFEB, MAPT, CASP3, ATP13A2, DRAM1, EXOC8, CDC37, ELAVL1, PIK3R2,
DDB1, ATP6V1B1, VHL, RUFY4, PSMD14, ADCY10, TSPO, MEFV, CUL1, SESN1, FBXW7, HSPB1, SIRT2, CERS1, ATG14, KAT8, STUB1, TMEM59, SLC25A5, SREBF2, LEP, ATP6V1C1, TREM2, ATP6V1B2, CALCOCO2,
FBXO7, GPSM1, FYCO1, SNX7, CUL4B, PIK3C2A, TOMM7, TBK1, TECPR1, EGFR, TRIM13, UVRAG, STAT3, RAB37, ATG5, CRYBA1, WAC, MTM1, SCOC, CTSA, TRIM65, SNX5, DEPP1, USP13, C9orf72,
CAPNS1, FKBP8, NOD2, GNAI3, VDAC1, DEPDC5, HSPB8, PRKAA2, RRAGC, MTCL1, KEAP1, SLC7A5, TRIB3, MTOR, PSAP, SLC25A4, HUWE1, MTMR8, XBP1, SCFD1, MAGEA6, ENDOG, TBC1D14, TRIM21, GATA4,
UBE2A, DELE1, QSOX1, SESN2, MTCL3, NUPR1, TRIM8, ATP6V1A, ATP6V1G1, AKT1, UBQLN1, SNCA, PIK3CA, BCL2L1, RRAGB, FOXK1, FBXO2, ATP6V0A2, FLCN, ATP6V0D2, IL4, SNX32, CDK16, TP53INP1, DAPK1,
KDM4A, BOK, SNX30, ULK1, TMEM39A, DCAF12, TBC1D25, LYPLA1, SPTLC1, GPR137B, ATF6, PIP4K2A, PIP4K2B, TRIM23, UBR4, ADRB2, WDR45, VPS35, RALB, WIPI1, WNK1, SLC35D3, ATP6V1H, MTDH, UBQLN4,
CUL4A, MTMR9, WDR41, MCL1, DAPK3, ATG13, RAB3GAP2, TSC1, NPRL3, EEF1A1, TOM1, SKP1, ATP6V1E2, OSBPL7, ERFE, MLST8, PLK3, KLHL22, SNX6, ELAPOR1, SH3BP4, RUBCN, MAP2K1, FZD5, USP30,
RPTOR, BNIP3, CHEK2, IFI16, DAPK2, RAB39B, BAG3, PTPN22, ATP6V1D, SMCR8, PRKN, LRRK2, DRAM2, RRAGD, FOXO3, SPTLC2, MTCL2, PHF23, RMC1, NHSL2, VPS26B, RPGR, CSNK2A2, CPTP, CTTN,
USP20, ATM, IRGQ, NOD1, AMBRA1, GPR137, RB1CC1, ATG101, TPCN1, ORMDL3, TRIM32, CDK5, BNIP3L, EP300, IL10RA, CISD1, MID2, USP36, PRKACA, DDIT3, KDR, RNF31, TRIM25, ATG12, WDR24,
NAT8B, PARK7, VPS13D

Set: GOBP_REGULATION_OF_AUTOPHAGY
regulation of autophagy
Exact source: GO:0010506
